# succinate transmembrane transport

Organism: Escherichia coli K-12
Source: Gene Ontology annotations
Aspect: biological process
Evidence codes: IBA biological aspect of ancestor; IDA direct assay; IEA electronic annotation

The process in which succinate is transported across a membrane.

Genes annotated directly (2):
- dauA (aerobic C4-dicarboxylate transporter DauA): acts upstream of or within, IDA PMID:23278959
- satP (acetate/succinate:H(+) symporter): acts upstream of or within, IDA PMID:23844911 | involved in, IBA

Genes annotated directly: involved in, IEA (5):
dcuC, dcuA, dctA, dcuB, ttdT

Identifier: GO:0071422
Synonyms: succinate membrane transport; transmembrane succinate transport
Parent terms: is a succinate transport; is a carboxylic acid transmembrane transport
